ZNF423 (zinc finger protein 423)
Homo sapiens, ChEA3 tissue library, innate immunity

Content: genes co-expressed with the factor in samples of this tissue

Co-expressed genes (300):
SALL2, CACNG4, DPYSL5, CRMP1, MEX3A, FMN2, B4GALNT4, POU3F3, ZIC4, CORO2B, JPH4, DPYSL4, CLIP3, NKAIN1, LRRC4B, RAB6B, JAM2, ADGRB2, APLP1, ZNF853, SGCE, PCDHGB6, GRIK5, DAB2IP, EFNB3,
SYT11, ARHGEF25, DCLK2, KCNQ2, SV2A, SEMA6A, DPP10, BOC, KIF1A, IGDCC4, PNMA8A, FEZ1, PAM, ST8SIA2, STMN3, CADM4, ZIC1, MLLT11, SLC22A17, PAX3, SBK1, NFIX, RND2, NAP1L3, TSPAN11,
SOX2, CACHD1, SLAIN1, FAM171A1, DBN1, GRIA1, NRCAM, MAP6, NCAN, TFAP2B, DNALI1, ANK2, CASTOR3P, ADGRL2, NMNAT2, MN1, CACNG7, PALM, AUTS2, B3GAT1, DZIP1, MAPK10, BCHE, VANGL2, NCAM2,
CTXN1, CPE, NLGN4X, MCF2L, NOVA2, MID1, FGF11, ZNF536, SEPTIN3, CNTFR, MAGED4, TUBB2B, SRGAP3, DDAH1, SDK1, GPRASP2, PTPRD, GOLGA2P7, DAB1, TCAF1, CDH2, SNCAIP, KIF3C, MAGED4B, TUBB3,
TUSC3, C14orf132, CTNND2, POU3F2, NDRG4, LYPD1, IL17RD, KIF5A, CPLX2, CRB2, PCDHB2, L1CAM, GNAO1, TAGLN3, GPM6A, MYH10, KIAA1549L, LRRN1, RBFOX2, TMEM132C, NLGN3, APC2, RFX4, MORN4, SNAP91,
DNER, ATP1A3, SGCB, PLXNA2, ATCAY, LMX1B, CDH4, ABI2, TENM2, BCL9, AGAP1, MAP9, DLG5, ZNF532, MAGI1, NPAS3, EFNB2, MAPK8IP1, ROBO1, NYAP1, ADCYAP1, PFN2, NLGN2, TMEM108, ELMOD1,
MOXD1, SYT13, SOBP, PIP4K2B, DPYSL3, RGMB, PDZD4, ABCA3, SEMA5B, MAPT, SLC35F1, CDH13, MEGF10, SMARCA1, FRRS1L, NSG2, BRSK2, KIAA1549, TSPYL4, NGRN, NOVA1, UBE2QL1, PCDH10, PROM1, ADGRB3,
PRR36, CADM3, GPRASP1, CCDC184, CNTNAP2, PNMA2, SOX9, KAZN, WNT3, KLHDC8A, PDZRN3, APBA2, PHF21B, EPB41L4B, CELSR2, SEMA6D, NRXN2, ZNF521, TMEM200C, IRX2, RCOR2, PJA1, PTPRF, LMTK3, TJP1,
BRSK1, ARK2C, PTPRN2, GYG2, PGAP4, NUDT11, LDB2, DDR1, SCHIP1, RGS8, LRRN3, CALB2, CD24, FNBP1L, KIF26B, GPM6B, BSN, SERTAD4, NEO1, NDFIP1, B4GAT1, USP22, LLGL1, TMEM59L, SOX1,
PXDNL, RP3-403A15.5, PCDH7, GOLGA2P10, PCSK1N, CBX1, DCLK1, ST8SIA1, PODXL2, POU3F4, MEGF8, TRIM67, SNAP25, GPR161, DISP3, CRIP2, NTM, KIAA0408, DACH1, SHC3, ABAT, CNN3, RCN2, ARHGAP21, GRIA3,
ADCY1, NREP, TMEFF2, MPP2, OLFM1, CHN1, CASK, EBF2, BEX1, SORBS1, KIF5C, SPTBN1, ELAVL2, PPP2R2B, MAP2, STMN2, GPC2, HTATSF1, GRIA4, STOX2, DLG3, GLI3, ZIC2, SYT1, FIBIN,
VAT1L, MAGEF1, PLXNB3, JAM3, ADGRG1, WASF3, FAM171B, PSD2, BEX3, GNG3, TENM3, ADCY5, CXADR, NFASC, MAST1, TRIM9, CTNNA2, FABP7, PDE9A, ITGB4, NDN, SLC10A4, CHL1, SOX11, PON2
